Gene list: PMC6096065 F6
Species: Homo sapiens
Database: Enrichr library PFOCR Pathways 2023
Study: PMC6096065
Set type: genes read from a pathway figure of a published paper
Resource: https://pfocr.wikipathways.org/

Genes (32):
- AMOT (angiomotin)
- MON2 (MON2 regulator of endosome-to-Golgi trafficking)
- CTNNA2 (catenin alpha 2)
- RARB (retinoic acid receptor beta)
- UTRN (utrophin)
- UST (uronyl 2-sulfotransferase)
- STEAP2 (STEAP2 metalloreductase)
- ZNF14 (zinc finger protein 14)
- DGKH (diacylglycerol kinase eta)
- POGK (pogo transposable element derived with KRAB domain)
- RIT2 (Ras like without CAAX 2)
- INMT (indolethylamine N-methyltransferase)
- ZFP458
- ZFP976
- SMYD4 (SET and MYND domain containing 4)
- ANKRD29 (ankyrin repeat domain 29)
- MCAT (malonyl-CoA-acyl carrier protein transacylase)
- RYBP (RING1 and YY1 binding protein)
- OGN (osteoglycin)
- LRAT (lecithin retinol acyltransferase)
- TAGLN (transgelin)
- ABI2 (abl interactor 2)
- RYBP-PS
- IMPACT (impact RWD domain protein)
- PUM2 (pumilio RNA binding family member 2)
- ZNF250 (zinc finger protein 250)
- ZFP975
- GAN (gigaxonin)
- GRP (gastrin releasing peptide)
- SHANK2 (SH3 and multiple ankyrin repeat domains 2)
- ZNF43 (zinc finger protein 43)
- KRAS (KRas proto-oncogene, GTPase)
